Organism: Homo sapiens
Source: Probes & Drugs

Targets (84):
- ABCB1 (ATP binding cassette subfamily B member 1): cellular pActivity 5.82
- ABCC1 (ATP binding cassette subfamily C member 1 (ABCC1 blood group)): cellular pActivity 8.72
- ABCG2 (ATP binding cassette subfamily G member 2 (JR blood group)): cellular pActivity 6.04
- ADRA1A (adrenoceptor alpha 1A): biochemical pActivity 5.15
- ALDH1A1 (aldehyde dehydrogenase 1 family member A1): biochemical pActivity 4.4
- ALOX15 (arachidonate 15-lipoxygenase): biochemical pActivity 5.75
- APEX1 (apurinic/apyrimidinic endodeoxyribonuclease 1): biochemical pActivity 5.7
- BLA(TEM-2): biochemical pActivity 6.01
- BLM (BLM RecQ like helicase): biochemical pActivity 4.85
- BTK (Bruton tyrosine kinase): biochemical pActivity 6.0
- CACNA1B (calcium voltage-gated channel subunit alpha1 B): biochemical pActivity 5.32
- CACNA1C (calcium voltage-gated channel subunit alpha1 C): cellular pActivity 4.65
- CACNA1D (calcium voltage-gated channel subunit alpha1 D): cellular pActivity 4.65
- CACNA1F (calcium voltage-gated channel subunit alpha1 F): cellular pActivity 4.65
- CACNA1S (calcium voltage-gated channel subunit alpha1 S): cellular pActivity 4.65
- CHRM1 (cholinergic receptor muscarinic 1): biochemical pActivity 5.03; cellular pActivity 6.44
- CHRM2 (cholinergic receptor muscarinic 2): cellular pActivity 6.88
- CHRM4 (cholinergic receptor muscarinic 4): cellular pActivity 6.62
- CSNK2A1 (casein kinase 2 alpha 1): biochemical pActivity 6.18
- CSNK2A2 (casein kinase 2 alpha 2): biochemical pActivity 6.18
- CSNK2A3 (casein kinase 2 alpha 3): biochemical pActivity 6.18
- CSNK2B (casein kinase 2 beta): biochemical pActivity 6.18
- CYP1A2 (cytochrome P450 family 1 subfamily A member 2): biochemical pActivity 4.9
- CYP2D6 (cytochrome P450 family 2 subfamily D member 6 (gene/pseudogene)): biochemical pActivity 4.26
- CYP3A4 (cytochrome P450 family 3 subfamily A member 4): biochemical pActivity 4.6
- DRD3 (dopamine receptor D3): biochemical pActivity 4.52
- DYRK1A (dual specificity tyrosine phosphorylation regulated kinase 1A): biochemical pActivity 5.46
- EGFR (epidermal growth factor receptor): cellular pActivity 5.27
- ERBB2 (erb-b2 receptor tyrosine kinase 2): cellular pActivity 5.69
- ESR1 (estrogen receptor 1): biochemical pActivity 4.63
- FBXO3 (F-box protein 3): biochemical pActivity 4.75
- FTL (ferritin light chain): biochemical pActivity 4.75
- FYN (FYN proto-oncogene, Src family tyrosine kinase): cellular pActivity 5.9
- GRIN1 (glutamate ionotropic receptor NMDA type subunit 1): biochemical pActivity 4.97
- HIF1A (hypoxia inducible factor 1 subunit alpha): biochemical pActivity 5.0
- HRH2 (histamine receptor H2): biochemical pActivity 4.93
- HTR2B (5-hydroxytryptamine receptor 2B): biochemical pActivity 5.15
- HTR2C (5-hydroxytryptamine receptor 2C): cellular pActivity 5.59
- HTT (huntingtin): biochemical pActivity 5.0
- IMPA1 (inositol monophosphatase 1): biochemical pActivity 5.0
- KCNH2 (potassium voltage-gated channel subfamily H member 2): biochemical pActivity 4.38; cellular pActivity 5.49
- KDM4E (lysine demethylase 4E): biochemical pActivity 4.58
- KMT2A (lysine methyltransferase 2A): biochemical pActivity 4.78
- L3MBTL1 (L3MBTL histone methyl-lysine binding protein 1): biochemical pActivity 5.05
- LMNA (lamin A/C): biochemical pActivity 5.2
- MAPK1 (mitogen-activated protein kinase 1): biochemical pActivity 4.9
- MAPT (microtubule associated protein tau): biochemical pActivity 5.05
- MC3R (melanocortin 3 receptor): biochemical pActivity 4.87
- MC4R (melanocortin 4 receptor): biochemical pActivity 4.94
- MEN1 (menin 1): biochemical pActivity 4.78
- MPG (N-methylpurine DNA glycosylase): biochemical pActivity 5.6
- MTOR (mechanistic target of rapamycin kinase): cellular pActivity 6.83
- NAE1 (NEDD8 activating enzyme E1 subunit 1): cellular pActivity 5.89
- NFKB1 (nuclear factor kappa B subunit 1): biochemical pActivity 5.7
- NFO: biochemical pActivity 5.7
- NPSR1 (neuropeptide S receptor 1): biochemical pActivity 5.0
- NPY1R (neuropeptide Y receptor Y1): biochemical pActivity 6.0
- NSD2 (nuclear receptor binding SET domain protein 2): biochemical pActivity 5.63
- OPRK1 (opioid receptor kappa 1): biochemical pActivity 5.57
- PAX8 (paired box 8): cellular pActivity 6.16
- PHKA2 (phosphorylase kinase regulatory subunit alpha 2): biochemical pActivity 4.8
- PIM1 (Pim-1 proto-oncogene, serine/threonine kinase): biochemical pActivity 7.29
- PKM (pyruvate kinase M1/2): biochemical pActivity 4.7
- PMP22 (peripheral myelin protein 22): biochemical pActivity 4.57
- POLB (DNA polymerase beta): biochemical pActivity 6.1
- PTGS2 (prostaglandin-endoperoxide synthase 2): biochemical pActivity 5.89
- RECQL (RecQ like helicase): biochemical pActivity 4.9
- RORC (RAR related orphan receptor C): biochemical pActivity 5.15
- ROS1 (ROS proto-oncogene 1, receptor tyrosine kinase): biochemical pActivity 5.52
- SCN5A (sodium voltage-gated channel alpha subunit 5): cellular pActivity 4.57
- SLC22A1 (solute carrier family 22 member 1): cellular pActivity 4.36
- SLC22A2 (solute carrier family 22 member 2): cellular pActivity 4.13
- SLC22A3 (solute carrier family 22 member 3): cellular pActivity 4.22
- SLC47A1 (solute carrier family 47 member 1): cellular pActivity 6.4
- SLC47A2 (solute carrier family 47 member 2): cellular pActivity 6.18
- SLC6A2 (solute carrier family 6 member 2): biochemical pActivity 4.93; cellular pActivity 5.3
- SLCO1B3 (solute carrier organic anion transporter family member 1B3): biochemical pActivity 5.49
- TARDBP (TAR DNA binding protein): biochemical pActivity 5.0
- THPO (thrombopoietin): biochemical pActivity 7.6
- TOP2A (DNA topoisomerase II alpha): inhibitor; biochemical pActivity 5.28; drug target
- TOP2B (DNA topoisomerase II beta): modulator
- TP53 (tumor protein p53): biochemical pActivity 5.1
- UBA3 (ubiquitin like modifier activating enzyme 3): cellular pActivity 5.89
- USP2 (ubiquitin specific peptidase 2): biochemical pActivity 4.83

Compound: MITOXANTRONE
